# regulation of protein phosphorylation (GO:0001932)

Organism: Rattus norvegicus
Source: miEAA, GO Annotations indirect mature

microRNAs (4):
rno-miR-1-3p, rno-miR-206-3p, rno-miR-30c-1-3p, rno-miR-320-3p
